# StemCell_Kim08_30genes

Organism: Homo sapiens
Source: GeneSigDB
Tissue: Stem Cell
Study organism: Human
Platform: Custom cDNA Array
Source paper: PMID 18757430, SuppTable31

Supplementary Table 3. Immune response genes with  increased expression in the LRRC3B overexpressing xenograft tumors * Genes involved in interferon pathway

Genes (30):
HLA-DRB1 IFI16 HLA-DQB1 HLA-A IFI27 CXCL9 IFITM2 OAS2 C9 HLA-E CCL5 SERPINA1 HLA-C LYZ IFIT1 PSME2 CD59 GM2A TAP1 ISG15 EEF1A1 HLA-DPB1 IFI44 CD74 HLA-B
EIF3E TAPBP CXCL1 B2M FTH1
